# abnormal tail tip morphology

Organism: Mus musculus (genes given as human orthologs)
Source: Harmonizome dataset MPO Gene-Phenotype Associations
Set type: phenotype
Association: gene-phenotype associations from phenotyping studies of knockout mice
Measurement: association by various assays depending on phenotype

any structural anomaly of the distal end of the tail (Mammalian Phenotype Ontology, MP_0013177)

Genes (8):
KIT MITF MCOLN3 TP53 EDA AEBP2 KITLG DOCK7

Link: http://www.informatics.jax.org/searches/Phat.cgi?id=MP:0013177
